Amino Acid Transport (GO:0006865)
Homo sapiens, Enrichr library GO Biological Process 2026

Set type: genes annotated to a Gene Ontology biological process
Resource: http://www.geneontology.org/

Genes (52):
SLC3A1, SLC6A1, SLCO3A1, SLC6A12, SLC6A18, SLC1A2, SLC6A8, SH3BP4, SLC1A1, SLC43A2, SLC7A6, SLC6A17, SLC1A5, SLC7A5, SLC6A15, SLC7A14, CLN3, SLC38A3, SLC7A9, SLC6A13, SLC6A2, SLC1A4, SLC6A6, SLC3A2, SLC6A3,
SLC6A11, SLC25A29, SLC6A20, SLC6A4, SLC36A4, SLC1A3, SLC6A19, SLC7A8, PDPN, SLC43A1, SLC36A1, SLC7A3, SLC1A6, SLC38A4, SLC6A14, SLC7A10, SLC7A1, SLC16A10, SLC38A1, SLC38A5, SLC38A2, SLC36A2, SLC32A1, SLC7A2, SLC7A4,
SLC1A7, SLC6A16
